GO term: U2-type catalytic step 2 spliceosome
Species: Rattus norvegicus
Database: Gene Ontology annotations
Description: A spliceosomal complex that contains the U2, U5 and U6 snRNPs bound to a splicing intermediate in which the first catalytic cleavage of the 5' splice site has occurred. The precise subunit composition differs significantly from that of the catalytic step 1, or activated, spliceosome, and includes many proteins in addition to those found in the U2, U5 and U6 snRNPs.
Identifier: GO:0071007
Synonyms: major catalytic step 2 spliceosome
Parent terms: is a U2-type spliceosomal complex; is a catalytic step 2 spliceosome
Aspect: cellular component
Evidence codes: IBA biological aspect of ancestor; IEA electronic annotation; ISO sequence orthology; ISS sequence or structural similarity

Genes annotated directly (9):
- Cdc5l (cell division cycle 5-like): part of, ISS; ISO
- Crnkl1 (crooked neck pre-mRNA splicing factor 1): part of, ISS; IBA; ISO
- Cwc15 (CWC15 spliceosome-associated protein): part of, ISS; ISO
- Eftud2 (elongation factor Tu GTP binding domain containing 2): part of, IBA; IEA; ISO
- Plrg1 (pleiotropic regulator 1): part of, ISS; ISO
- Rbm22 (RNA binding motif protein 22): part of, IBA; IEA; ISO
- Snrpb (small nuclear ribonucleoprotein polypeptides B and B1): part of, ISS; IEA; ISO
- Syf2 (SYF2 pre-mRNA-splicing factor): part of, ISS; IEA; ISO
- Xab2 (XPA binding protein 2): part of, ISS; IBA; IEA; ISO

Genes annotated directly: part of, ISO (22):
Aqr, Cactin, Casc3, Cdc40, Cwc22, Fam32a, Magoh, Nkap, Ppie, Ppil1, Prpf19, Snrpa1, Snrpb2, Snrpd1, Snrpd2, Snrpd3, Snrpe, Snrpepl2, Snrpg, Snrpgl1, Snw1, Srrm2

Genes annotated directly: part of, IEA; ISO (11):
Bcas2, Bud31, Dhx8, Eif4a3, Prkrip1, Prpf8, Rbm8a, Slu7, Snrnp200, Snrnp40, Snrpf
